PMC8764619-mmc7.xlsx-supplementary Table For The Ven-GSE131737 TFAP2B Target Genes H Sapiens 970 TFAP2B
Homo sapiens, Enrichr library Rummagene transcription factors

Study: PMC8764619, GSE131737
Set type: gene sets mined from supplementary tables of open-access papers
Resource: https://rummagene.com/

Genes (975):
ABCA1, ABCD2, ABCF2, ABCF2-H2BK1, ACADL, ACTA1, ACTB, ACTN4, ACTR2, ACVR2A, ACVR2B, ADAM12, ADAM33, ADD3, ADORA3, ADPRH, ADRM1, AFAP1, AGA, AGO3, AGRN, AKR1D1, ALCAM, ALG6, AMN,
ANGEL1, ANGPT1, ANGPTL2, ANK3, ANKDD1A, ANKH, ANKRD52, ANXA1, ANXA7, AOX1, APCDD1, API5, APP, APPBP2, AQP4, ARB2A, ARC, ARCN1, ARF1, ARFGAP1, ARHGAP15, ARHGAP26, ARHGAP8, ARL2BP, ARL5B,
ARL6IP1, ARL8A, ARMC8, ARVCF, ASAH1, ASB12, ATE1, ATF7IP, ATG5, ATG7, ATIC, ATP13A4, ATP1A1, ATP1A3, ATP6V1B2, AURKAIP1, AVPR1B, AZIN1, BAG1, BAG5, BAIAP2L1, BAK1, BARX1, BARX2, BBS5,
BEND7, BFSP2, BHLHE23, BLOC1S5, BMAL1, BMF, BMP3, BMPR1A, BORA, BRD1, BRMS1L, BTG1, BUB3, BUD23, C1D, C2CD2L, C3, C8B, CACNA1B, CALHM5, CALM1, CALM2, CALM3, CAMK4, CANX,
CAPZA3, CASP6, CASTOR2, CASTOR3P, CAV3, CBLN2, CBX1, CCDC28B, CCKAR, CCND1, CCR7, CCT5, CD151, CD38, CD47, CD9, CDC40, CDC73, CDH10, CDH11, CDH19, CDH2, CDH4, CDH6, CDKN2A,
CDKN2B, CDKN3, CELA2A, CELA2B, CENPQ, CEP41, CERS1, CETN1, CFDP1, CH25H, CHAT, CHD7, CHMP2B, CHMP4C, CHORDC1, CHRFAM7A, CHRNA7, CHRNB3, CHRND, CHST5, CHST6, CIDEC, CISH, CITED2, CKS1B,
CLINT1, CLN8, CNEP1R1, CNMD, CNN3, CNOT10, CNOT2, CNOT7, CNTFR, COCH, COL22A1, COL5A1, COL9A2, COL9A3, COLEC11, COMMD5, COMMD7, COQ7, COTL1, COX10, COX17, COX6A1, COX7A2L, COXFA4, CPNE8,
CRADD, CREM, CRHR1, CRIP1, CRISPLD1, CRMP1, CRYBA4, CSNK1D, CSRP3, CST3, CSTB, CTBP1, CTDSPL, CTNNA2, CTTN, CTTNBP2, CWC22, CYB5A, CYGB, CYP19A1, CYP24A1, CYP46A1, CYRIA, DACT1, DAP,
DARS1, DCBLD2, DCN, DCT, DCTN3, DDX49, DEGS1, DEK, DEPDC1B, DERL1, DGCR6, DGCR6L, DHCR24, DHRS4, DHRS4L1, DHRS4L2, DHRS9, DIO3, DLX5, DMD, DMTF1, DNAAF11, DNAJC17, DNAJC27, DNASE1L3,
DNM1L, DNMT1, DNMT3A, DNPEP, DPYSL3, DRC4, DRD2, DRG1, DTNBP1, DTWD2, DYM, DYNLL2, DYRK1A, E2F6, ECE1, ECHDC1, ECI1, EDAR, EDN2, EDNRA, EDNRB, EED, EFNA5, EFNB2, EGFL6,
EIF4A2, EIPR1, ELAVL1, ELMO1, ELOVL5, ELOVL7, EMB, EMC3, ENPP2, ENPP4, ENTPD2, ENTPD8, EOMES, EPB42, EPHA3, EPHA4, EPHA5, ERBB3, ERBB4, ERCC5, ERICH1, ERN2, ESRP2, ETFDH, ETS1,
EXOC5, EXOC7, EXOC8, EXOSC2, EYA2, EYA4, F9, FABP1, FAM20B, FAM53A, FAP, FARP1, FASLG, FAT3, FBXL18, FBXW7, FETUB, FGB, FGF12, FGF2, FGF9, FGFR1OP2, FGFR2, FGFR3, FGL2,
FHIT, FHOD1, FIG4, FKBP1B, FKBP3, FLI1, FMOD, FN1, FNDC3B, FNIP1, FOXC2, FOXN2, FRZB, FSCN1, FUT9, FYN, FYTTD1, FZD1, FZD4, G3BP1, GABRB1, GABRB3, GABRG2, GALNT1, GAP43,
GART, GATA3, GATD1, GBGT1, GDF2, GDPD5, GEMIN6, GFRA2, GHITM, GLCCI1, GLDC, GLI2, GLP1R, GLYR1, GMNN, GNAI1, GNAT3, GNG10, GNG13, GNS, GOSR1, GPC1, GPM6B, GPR143, GPR149,
GPR39, GRB2, GRIA3, GTF2A1, GTF2H5, GTPBP4, GXYLT1, GYPC, HABP2, HABP4, HAND1, HAPLN1, HAS2, HAUS1, HAUS2, HCLS1, HDAC3, HDDC2, HEMK2, HIBCH, HIC1, HIPK3, HLA-DRA, HMGCR, HNF1A,
HOXB1, HOXB8, HOXD8, HS6ST1, HSBP1, HSDL1, HSPA13, HSPA9, HSPB2, HTR6, ICOSLG, ID2, IDS, IFIH1, IFT27, IGF1R, IGF2, IGF2BP3, IGF2R, IGFBP1, IGFBP2, IGSF11, IKZF2, IL1R1, IL5RA,
IL6ST, IMP4, INHBA, INVS, IP6K2, IQGAP2, IRAK1BP1, IRAK4, IRF2, IRX1, IRX2, ISL1, ITGA9, ITGB1BP1, ITGB3, ITPK1, JDP2, JMJD1C, JMJD7, KCNA4, KCNJ3, KCNMB4, KCTD2, KCTD9, KDR,
KIAA1143, KIAA1328, KIF18A, KIF23, KLF6, KLHL14, KLHL2, KRAS, KRT7, L1CAM, LAP3, LCMT1, LDB1, LHX2, LIFR, LIG3, LINC02210-CRHR1, LINGO1, LLPH, LMNB1, LMO4, LOX, LPAR1, LPAR6, LRP5,
LRRC28, LSAMP, LSG1, LSM14A, LSM5, LSM6, LY75, LY75-CD302, LY86, LYRM1, LYSMD3, LZIC, MACROH2A1, MAD2L1, MAFB, MAGT1, MAP7, MAPK11, MAPK9, MATN1, MATR3, MB, MBD2, MBNL3, MC4R,
MCAM, MCMBP, MCPH1, ME1, MED31, MEF2A, MEIG1, MEIS1, MELK, MEOX1, MESD, METTL16, METTL22, MFN1, MGLL, MGST1, MIB2, MICAL1, MID1, MINPP1, MITF, MMD, MMP16, MMP2, MOXD1,
MRPL44, MRPL45, MRPS10, MRPS35, MRPS6, MRPS7, MRPS9, MSX1, MSX2, MTIF3, MTMR9, MVP, MX1, MX2, MXD1, MYCN, MYD88, MYH10, MYH9, MYL2, MYL3, MYLK, MYO6, MYOM2, NACC2,
NADSYN1, NBN, NCALD, NCAPH, NDC80, NDUFA12, NDUFB6, NDUFC2, NDUFC2-KCTD14, NECAB1, NEDD1, NEK7, NEUROD1, NFIA, NFKB2, NFRKB, NGFR, NIPA2, NIPSNAP1, NKX2-2, NME3, NMUR1, NOTCH1, NOX4, NPAS2,
NPC2, NPFFR1, NPRL2, NPTN, NR0B1, NR1D2, NR2F2, NRF1, NRP1, NRP2, NSA2, NSUN2, NT5C2, NTHL1, NTM, NTRK2, NUP93, OAF, OIP5, OLFM4, OPCML, OPN1LW, OPN1MW, OPN1MW2, OPN1MW3,
OR8D4, ORC1, OSR2, OSTC, OTULINL, P2RY6, PAH, PAICS, PALMD, PAQR8, PARD6B, PAX3, PAX9, PBX1, PBX3, PCDH1, PCMTD1, PDCD5, PDE6G, PDGFA, PDGFB, PDGFRA, PDIA4, PDK3, PDS5A,
PDS5B, PDZK1IP1, PEAK1, PEMT, PEX2, PEX7, PFKM, PGD, PGM1, PHAX, PHF21A, PHLDA2, PIK3CG, PIP4K2A, PIP5K1A, PKD2, PKIA, PKNOX2, PLA2G4A, PLAU, PLCB4, PLCZ1, PLEKHB2, PLP1, PLS1,
PMP22, PNISR, PNPLA6, POFUT4, POLD3, POLK, POLR2B, POLR2H, POLR3A, POLR3H, POR, POT1, PPARGC1A, PPFIBP1, PPP1R12A, PPP4R2, PPP6R3, PPT1, PRIM2, PRKAG1, PRKAR1A, PRL, PRMT3, PRMT7, PROC,
PROX1, PRPH2, PRPS2, PRRG1, PSMA1, PSMA2, PSMC6, PSMD2, PSMG1, PTPRA, PUF60, PUM1, QKI, RAB10, RAB11B, RAB18, RAB24, RAB5A, RAB9A, RAD51D, RAD52, RAD54L2, RAMP2, RAN, RAP1B,
RAP1BL, RASA2, RASA3, RASGEF1C, RBFA, RBM12B, RCAN3, RDH5, REEP5, RELA, RELL1, RELN, REPS2, RET, REV1, RFC2, RFC3, RGL1, RGN, RGS3, RHOB, RHOQ, RIPK1, RMI2, RNF114,
RNF139, RNF170, RNH1, ROS1, RPL15, RPL27A, RPL29, RPLP1, RPP38, RPS10, RPS19BP1, RPS24, RREB1, RRP12, RS1, RSAD2, RTTN, RWDD3, SACM1L, SALL3, SAMM50, SAMSN1, SAP18, SCAMP1, SCCPDH,
SCD, SCIN, SCN2A, SCRG1, SCTR, SDC4, SDF4, SDK1, SDSL, SEC16B, SEC61A2, SEC61B, SEC61G, SEMA3A, SEMA3D, SEMA6B, SEMA7A, SERINC3, SERPINB6, SERPINE2, SERPINI1, SETD4, SF3A1, SF3B5, SFRP2,
SFXN1, SGCB, SGMS1, SH3KBP1, SHISA2, SIX6, SKIC8, SLC10A2, SLC15A2, SLC24A2, SLC25A26, SLC25A4, SLC31A2, SLC35A1, SLC35E3, SLC35G2, SLC37A3, SLC38A1, SLC41A2, SLC5A7, SLC7A5, SLC9A9, SLCO1C1, SMAD5, SMC3,
SNRK, SNRPD3, SNX10, SNX16, SOCS5, SOD1, SORL1, SOX10, SOX11, SOX3, SOX5, SOX6, SP8, SPRED1, SPRY1, SPRY2, SPTAN1, SPTBN1, SPTSSA, SPTSSB, SRGAP1, SRP14, SRSF1, SRSF5, SSB,
SSBP1, SSTR1, SSTR2, SSX2IP, ST3GAL1, ST3GAL3, ST3GAL5, ST8SIA1, ST8SIA2, STAT1, STAU2, STIM1, STK10, STK38L, STMN2, STMN3, STX8, STXBP1, STXBP6, SUB1, SUCLG2, SULT1B1, SYNJ2BP, TACSTD2, TAF11,
TAF1A, TAF2, TALDO1, TAPT1, TARS3, TBC1D15, TBC1D22A, TBCD, TBCK, TBL1X, TBL1XR1, TBL1Y, TBX19, TBX3, TCF7L2, TDRD3, TEAD1, TEAD4, TECTA, TECTB, TENT4A, TENT5A, TERF1, TET2, TEX264,
TFAP2A, TFAP2B, TFCP2, TFEB, TFEC, TGFB3, TGIF1, THYN1, TIAM2, TIMD4, TIMP3, TIPE1, TIRAP, TLE4, TLL1, TM6SF1, TMC3, TMEM11, TMEM128, TMEM131, TMEM167A, TMEM229B, TMEM39B, TMEM41B, TMEM45B,
TMOD3, TMPO, TNC, TNFRSF19, TNFSF10, TNR, TNS1, TNS3, TOP1MT, TOP2B, TPD52, TPD52L1, TPRA1, TRA2B, TRAF7, TRDMT1, TRIB2, TRIM2, TRIM55, TRIM71, TRIM8, TRMU, TRPA1, TSC22D1, TSHR,
TSKU, TSN, TSPAN12, TSPAN18, TUBB1, TUBB2B, TYRP1, UBAC1, UBAP2, UBASH3A, UBE2D3, UBE2E3, UBE2G2, UBE2V2, UBE3C, UBL3, UBQLN4, UBXN2B, UCHL1, UCHL5, UCKL1, UEVLD, UFD1, UFM1, UNC5C,
USP1, USP15, USP40, USP48, USP7, UTP15, UTP25, VAV2, VAX1, VCF1, VCP, VDAC1, VDAC2, VDR, VGLL4, VIPR2, VIT, VPS13A, VPS41, VRK1, VSIG1, VSNL1, VTI1A, WDFY2, WDR91,
WIPF1, WIPI2, WNT11, WNT3, WNT4, WNT5A, WNT5B, WNT7B, WRAP73, WT1, XPO5, YIPF4, YIPF7, YPEL5, YWHAZ, ZBTB17, ZBTB34, ZC3H14, ZEB2, ZFHX3, ZFP36L1, ZIC1, ZMAT5, ZNF326, ZNF383
